Neuroimaging
Homo sapiens, Enrichr library PhenGenI Association 2021

Set type: genes mapped to variants associated with a trait
Resource: https://www.ncbi.nlm.nih.gov/gap/phegeni

Genes (20):
APOE ATG4C CISD1 CNTNAP2 DISC1 EPHA4 IGBP1P5 LINC00466 MIR4268 MIR4275 MITF NXPH1 RBM43P1 RPL7P59 RPL9P19 TOMM40 TP63 TPRG1-AS2 TSNAX-DISC1 UBE2D1
